Organism: Mus musculus
Source: miEAA, NPInter mature

microRNAs (1):
- mmu-miR-6240

microRNA set: Tbc1d10a
